Organism: Homo sapiens
Source: Harmonizome dataset NURSA Protein Complexes
Set type: protein complex
Association: protein-protein complex associations by identification of protein in complex recovered using IP-MS
Measurement: protein complex by immuno-precipitation followed by mass spectrometry

Genes (260):
ACTB, ACTC1, ACTL6A, AIP, ALYREF, ANLN, AP1G2, API5, ARAF, ARHGAP19, ARHGEF2, ARHGEF6, ARHGEF7, B3GLCT, BABAM2, BARD1, BLM, BYSL, CACNA1H, CAPN5, CCNL1, CCT2, CCT7, CDC5L, CDK11A,
CDK11B, CDK12, CDK9, CEP170, CFAP20, CHD8, CHERP, CLASP2, CLASRP, CNOT11, CNOT9, CPD, CPNE3, CPS1, CPSF7, CSNK2A1, CSNK2A2, DCD, DDIT4, DDX17, DDX23, DDX39A, DDX41, DDX46, DDX5,
DDX52, DHX15, DKC1, DOCK4, DSP, ECT2, EEF1A1, EEF1A2, EEF1G, EFTUD2, EIF2S1, EIF4A1, EIF4A2, EIF4A3, ELF1, ELOA, EXOSC10, EXOSC2, EXOSC4, EXOSC6, EXOSC9, FBXO28, FDPS, FEN1, FGFR3,
FLNA, FNBP4, FRMPD1, FUS, G3BP1, GABPA, GAPDH, GIMAP8, GIT1, GIT2, GTF2H3, GTF2H4, GTF2I, GTSE1, HCFC1, HDAC1, HELLS, HIPK1, HLTF, HNRNPA1, HNRNPA2B1, HNRNPA3, HNRNPK, HNRNPM, HNRNPR,
HNRNPU, HRNR, HSP90AA1, HSP90AB1, HSP90B1, HSPA1B, HSPA1L, HSPA2, HSPA5, HSPA6, HSPA8, HSPA9, HSPB1, HSPD1, IQGAP1, KCTD15, KHDRBS1, KIF14, KIF23, KIF2C, LMNA, LUC7L, MAD1L1, MATR3, MDC1,
MFAP1, MKI67, MRE11, MSH2, MSH6, MTA2, MTREX, NBN, NDRG1, NDUFV1, NES, NIBAN2, NOLC1, NONO, NPM1, NUCLEOLIN, NUDT21, NUMA1, PAK1, PAK2, PAK3, PARP1, PBRM1, PCBP1, PCBP2,
PCDHA3, PCMTD1, PDCD10, PHGDH, PIAS2, PLEKHM1, POGZ, POLDIP3, POLR1A, POLR1E, POLR1G, PRDX1, PRDX2, PRDX4, PRKDC, PRPF19, PRPF3, PRPF31, PRPF4, PRPF40A, PRPF6, PRPF8, PSMA5, PSME3, PSPC1,
PTBP1, PUF60, QKI, RACGAP1, RAD50, RANBP2, RAVER1, RBBP4, RBBP7, RBM15, RBM23, RBM25, RBM39, RFC1, RFC2, RFC3, RFC4, RFC5, RIF1, RPRD2, RPS3, RPS4Y1, RPS6KB2, RPS8, RRM2,
RUVBL1, RUVBL2, RXRB, SAP30BP, SART1, SCAF8, SCRIB, SEPTIN2, SET, SF3A1, SF3B1, SF3B2, SF3B3, SFPQ, SFSWAP, SLC19A3, SMARCC2, SMARCE1, SNRNP200, SNRNP40, SNRPA1, SNRPB2, SNRPN, SOS1, SP1,
SRMS, SRRM1, STRBP, SYMPK, TBL1XR1, TBL3, TCOF1, THSD1, TOP1, TOP2A, TOP2B, TOPBP1, TPX2, TRIM21, TRIP13, TUBA1B, TUBA1C, TUBA3E, TUBB, TUBB2A, TUBB4B, TUBB6, U2AF1, U2AF2, U2SURP,
UBQLN1, UBTF, USP39, VARS2, VIM, WDR36, XRCC6, YWHAE, YWHAZ, ZFP91

Gene list: CBC682 (GIT1)
